Charcot-Marie-Tooth disease axonal type 2Q
Homo sapiens, Alliance of Genome Resources disease annotations

A Charcot-Marie-Tooth disease type 2 that has material basis in a heterozygous loss-of-function mutation in the DHTKD1 gene on chromosome 10p14.

Identifier: DOID:0110170
Synonyms: autosomal dominant Charcot-Marie-Tooth disease type 2Q; axonal Charcot-Marie-Tooth disease, autosomal dominant, type 2Q; Charcot-Marie-Tooth neuropathy, type 2Q; CMT2Q
Parent terms: is a Charcot-Marie-Tooth disease type 2; is a autosomal dominant disease
Evidence codes: IAGP association of genotype and phenotype; IEA electronic annotation

Associated genes (1):
- DHTKD1 (dehydrogenase E1 and transketolase domain containing 1): implicated, IAGP | implicated via orthology, IEA based on Dhtkd1 (Mmu), Oadh (Dme)
